Organism: Xenopus laevis
Source: Gene Ontology annotations
Aspect: cellular component
Evidence codes: IEA electronic annotation

Genes annotated directly (2):
- atp6v1d.S (ATPase, H+ transporting, lysosomal 34kDa, V1 subunit D S homeolog): part of, IEA
- atp6v1d.L (ATPase, H+ transporting, lysosomal 34kDa, V1 subunit D L homeolog): part of, IEA

Further genes annotated to more specific terms (33):
atp6v1c2.L, atp6v0e2.S, atp6v0d2.L, atp6v1a.S, atp6v1g3.L, atp6v0c.L, atp6v1b1.L, atp6v0b.L, atp6v1g1.S, atp6v1b2.S, atp6v0a2.L, atp6v1c2.S, atp6v1c1.L, atp6v1f.S, atp6v0a4.L, atp6v1f.L, atp6v0d1.L, atp6v0e1.L, atp6v0a1.L, atp6v1b2.L, atp6v1c1.S, atp6v1al.L, atp6v1g2.L, atp6v1h.S, atp6v1g2.S,
atp6v0e1.S, atp6v0c.S, atp6v1a.L, tcirg1.L, atp6v0b.S, atp6v1g3.S, atp6v1h.L, atp6v0a1.S

GO term: proton-transporting V-type ATPase complex
A proton-transporting two-sector ATPase complex that couples ATP hydrolysis to the transport of protons across a concentration gradient. The resulting transmembrane electrochemical potential of H+ is used to drive a variety of (i) secondary active transport systems via H+-dependent symporters and antiporters and (ii) channel-mediated transport systems. The complex comprises a membrane sector (V0) that carries out proton transport and a cytoplasmic compartment sector (V1) that catalyzes ATP hydrolysis. V-type ATPases are found in the membranes of organelles such as vacuoles, endosomes, and lysosomes, and in the plasma membrane.
Identifier: GO:0033176
Synonyms: hydrogen-translocating V-type ATPase complex
Parent terms: is a proton-transporting two-sector ATPase complex; is a cation-transporting ATPase complex; is a ATPase complex
Child terms with annotated genes: vacuolar proton-transporting V-type ATPase complex (12); proton-transporting V-type ATPase, V0 domain (14); proton-transporting V-type ATPase, V1 domain (14)
